immature teratoma of ovary
Homo sapiens, Rat Genome Database disease ontology annotations

A malignant ovarian germ cell neoplasm that is a teratoma containing variable amounts of immature (typically primitive/embryonal neuroectodermal) tissues, including, in its most primitive forms, embryoid bodies.

Identifier: DOID:6331
Synonyms: malignant teratoma of ovary; ovarian immature teratoma; ovarian malignant teratoma
Parent terms: is a malignant ovarian germ cell neoplasm; is a malignant teratoma
Evidence codes: IAGP association of genotype and phenotype

Genes annotated directly (2):
- PIK3CA (phosphatidylinositol-4,5-bisphosphate 3-kinase catalytic subunit alpha): IAGP from ClinVar PMID:15016963
- MAX (MYC associated transcriptional regulator X): IAGP from ClinVar PMID:11031250
